Organism: Xenopus tropicalis
Source: Gene Ontology annotations
Aspect: molecular function
Evidence codes: IBA biological aspect of ancestor; ISS sequence or structural similarity

Genes annotated directly (2):
- ddx1: enables, ISS
- g3bp1 (GTPase activating protein (SH3 domain) binding protein 1): enables, IBA

Further genes annotated to more specific terms (1):
- dhx9

GO term: DNA/RNA helicase activity
Unwinding of a DNA/RNA duplex, i.e. a double helix in which a strand of DNA pairs with a complementary strand of RNA, driven by ATP hydrolysis.
Identifier: GO:0033677
Synonyms: ATP-dependent DNA/RNA helicase activity
Parent terms: is a helicase activity; is a ATP-dependent activity, acting on DNA; is a ATP-dependent activity, acting on RNA; is a catalytic activity, acting on RNA
Child terms with annotated genes: 3'-5' DNA/RNA helicase activity (1)
